Organism: Homo sapiens
Source: Probes & Drugs

Targets (11):
- HDAC1 (histone deacetylase 1): biochemical pActivity 6.14
- HDAC10 (histone deacetylase 10): biochemical pActivity 6.06
- HDAC11 (histone deacetylase 11): biochemical pActivity 6.37
- HDAC2 (histone deacetylase 2): biochemical pActivity 5.7
- HDAC3 (histone deacetylase 3): biochemical pActivity 6.46
- HDAC4 (histone deacetylase 4): biochemical pActivity 5.89
- HDAC5 (histone deacetylase 5): biochemical pActivity 6.23
- HDAC6 (histone deacetylase 6): biochemical pActivity 8.22
- HDAC7 (histone deacetylase 7): biochemical pActivity 6.28
- HDAC8 (histone deacetylase 8): biochemical pActivity 6.62
- HDAC9 (histone deacetylase 9): biochemical pActivity 6.19

Compound: ST-2741
